Set: MAP2K7
Species: Homo sapiens
Database: Harmonizome dataset KEA Substrates of Kinases
Description: mitogen-activated protein kinase kinase 7. The protein encoded by this gene is a dual specificity protein kinase that belongs to the MAP kinase kinase family. This kinase specifically activates MAPK8/JNK1 and MAPK9/JNK2, and this kinase itself is phosphorylated and activated by MAP kinase kinase kinases including MAP3K1/MEKK1, MAP3K2/MEKK2,MAP3K3/MEKK5, and MAP4K2/GCK. This kinase is involved in the signal transduction mediating the cell responses to proinflammatory cytokines, and environmental stresses. Alternative splicing results in multiple transcript variants. [provided by RefSeq, Jul 2014] (NCBI Entrez Gene Database, 5609)
Link: http://www.ncbi.nlm.nih.gov/gene/5609
Set type: kinase
Association: substrate-kinase associations from low-throughput or high-throughput phosphoproteomics data
Measurement: association by data aggregation

Genes (9):
- GADD45B (growth arrest and DNA damage inducible beta)
- MAPK9 (mitogen-activated protein kinase 9)
- MAP3K5 (mitogen-activated protein kinase kinase kinase 5)
- FADD (Fas associated via death domain)
- MAPK8 (mitogen-activated protein kinase 8)
- MAPK10 (mitogen-activated protein kinase 10)
- CFLAR (CASP8 and FADD like apoptosis regulator)
- MAP3K7 (mitogen-activated protein kinase kinase kinase 7)
- MAP3K20 (mitogen-activated protein kinase kinase kinase 20)
